Organism: Homo sapiens
Source: Harmonizome dataset Reactome Pathways 2024
Set type: pathway
Association: protein-pathway associations from curated pathways
Measurement: association by literature curation

Genes (111):
NUP37, BIRC5, CDC26, XPO1, NUP160, SGO2, CENPO, ANAPC2, NSL1, SPC25, CENPM, SEH1L, ANAPC7, AURKB, ANAPC16, ANAPC1, B9D2, DYNC1I1, CDC27, CENPS-CORT, CKAP5, ERCC6L, UBE2S, SEC13, NUP85,
PPP2R1B, UBE2E1, PPP1CC, MAPRE1, NDE1, DYNLL1, CENPU, ANAPC11, CENPI, RCC2, AHCTF1, NUF2, CENPF, DYNC1H1, DYNLL2, RANGAP1, CENPT, PPP2R5E, SPDL1, CDCA8, PPP2CA, SKA1, PPP2R1A, PPP2CB, SGO1,
MIS12, NUP43, NUDC, NDC80, PPP2R5C, KIF18A, DSN1, ITGB3BP, CENPE, PMF1, ANAPC4, CENPP, CENPK, ANAPC5, ANAPC10, CENPL, CLASP2, CENPC, KNL1, KIF2A, TAOK1, ZW10, SPC24, ZWINT, UBE2C,
CLASP1, KNTC1, NUP133, NDEL1, CENPN, RANBP2, PPP2R5B, DYNC1I2, MAD1L1, NUP98, UBE2D1, CENPQ, KIF2B, CDC23, BUB3, KIF2C, DYNC1LI2, PLK1, ZWILCH, NUP107, PAFAH1B1, CDC20, RPS27, PPP2R5D, BUB1,
CDC16, CLIP1, CENPH, SKA2, BUB1B, DYNC1LI1, PPP2R5A, MAD2L1, ANAPC15, CENPA, INCENP

Gene set: Mitotic Spindle Checkpoint
A mitotic cell cycle checkpoint that originates from the spindle and delays the metaphase/anaphase transition of a mitotic nuclear division until the spindle is correctly assembled and oriented, the completion of anaphase until chromosomes are attached to the spindle, or mitotic exit and cytokinesis when the spindle does not form. (Gene Ontology, GO_0071174)
Link: https://reactome.org/PathwayBrowser/#/R-HSA-69618
